PMC4083110-supp M113.034876 mcp.M113.034876-9.xlsx-AR-KIT-MET-GAB1 HPRD-SH2 Domain AR
Homo sapiens, Enrichr library Rummagene transcription factors

Study: PMC4083110
Set type: gene sets mined from supplementary tables of open-access papers
Resource: https://rummagene.com/

Genes (29):
ABL1 BTK CRK CRKL GRAP2 GRB10 GRB2 GRB7 HCK INPPL1 LCK LYN MATK PIK3R1 PIK3R2 PLCG1 PLCG2 PTPN11 RASA1 SH2B2 SH2B3 SHC1 SOCS1 SOCS5 SOCS6
SRC STAP1 TEC VAV1
